microRNA set: PKIA
Species: Homo sapiens
Database: miEAA, miRTarBase mature

microRNAs (42):
hsa-miR-654-3p, hsa-miR-26b-5p, hsa-miR-4743-3p, hsa-miR-1283, hsa-miR-548bb-3p, hsa-miR-4768-5p, hsa-miR-200c-5p, hsa-miR-1236-3p, hsa-miR-20a-3p, hsa-miR-4652-3p, hsa-miR-548ah-3p, hsa-miR-6753-3p, hsa-miR-548z, hsa-miR-548ae-3p, hsa-miR-147b-3p, hsa-miR-6515-3p, hsa-miR-4762-5p, hsa-miR-548x-3p, hsa-miR-6833-3p, hsa-miR-6844, hsa-miR-664b-3p, hsa-miR-548aq-3p, hsa-miR-4524a-3p, hsa-miR-548am-3p, hsa-miR-548ac,
hsa-miR-6809-3p, hsa-miR-548j-3p, hsa-miR-548d-3p, hsa-miR-548aj-3p, hsa-miR-579-3p, hsa-miR-7849-3p, hsa-miR-3679-3p, hsa-miR-548h-3p, hsa-miR-6728-3p, hsa-miR-210-3p, hsa-miR-2113, hsa-miR-6804-5p, hsa-miR-5696, hsa-miR-550a-3p, hsa-miR-4684-5p, hsa-miR-139-3p, hsa-miR-155-5p
